GO0009435 nad biosynthetic process
Homo sapiens, miEAA, miRWalk GO mature

microRNAs (13):
hsa-miR-615-3p, hsa-miR-92a-3p, hsa-miR-122-5p, hsa-miR-16-5p, hsa-miR-1226-3p, hsa-miR-423-3p, hsa-miR-9-5p, hsa-miR-181a-5p, hsa-let-7c-3p, hsa-miR-335-5p, hsa-miR-124-3p, hsa-miR-26b-5p, hsa-miR-155-5p
